# Crouzon syndrome-acanthosis nigricans syndrome

Organism: Caenorhabditis elegans
Source: Alliance of Genome Resources disease annotations
Evidence codes: IEA electronic annotation

A syndrome characterized by Crouzon-like features, premature synostosis of cranial sutures, and acanthosis nigricans that has material basis in heterozygous missense mutation in the FGFR3 gene on chromosome 4p16.

Associated genes (1):
- egl-15 (Myoblast growth factor receptor egl-15;receptor protein-tyrosine kinase): implicated via orthology, IEA based on FGFR3 (Hsa)

Identifier: DOID:0111161
Synonyms: CAN; Crouzon-dermoskeletal syndrome; Crouzonodermoskeletal Syndrome; Crouzon syndrome with acanthosis nigricans
Parent terms: is a autosomal dominant disease; is a syndrome; is a Crouzon syndrome; is a acanthosis nigricans
